aldehyde metabolic process
Rattus norvegicus, Gene Ontology annotations

The chemical reactions and pathways involving aldehydes, any organic compound with the formula R-CH=O, as carried out by individual cells.

Identifier: GO:0006081
Synonyms: aldehyde metabolism; alkanal metabolic process; alkanal metabolism
Parent terms: is a metabolic process
Child terms with annotated genes: acetaldehyde metabolic process (1); methylglyoxal metabolic process (9); glyceraldehyde-3-phosphate metabolic process (10); aldosterone metabolic process (7); retinal metabolic process (18); pyridoxal 5'-phosphate metabolic process (5); aldehyde biosynthetic process (15); aldehyde catabolic process (21); formaldehyde metabolic process (5); hexadecanal metabolic process (1); glyoxylate metabolic process (6); glyoxal metabolic process (2)
Aspect: biological process
Evidence codes: IBA biological aspect of ancestor; IEA electronic annotation; ISO sequence orthology; ISS sequence or structural similarity

Genes annotated directly (6):
- Adh4 (alcohol dehydrogenase 4 (class II), pi polypeptide): acts upstream of or within, ISO | involved in, ISO
- Aldh3a1 (aldehyde dehydrogenase 3 family, member A1): involved in, IEA; ISS; IBA; ISO
- Aldh3a2 (aldehyde dehydrogenase 3 family, member A2): involved in, IEA; IBA; ISO
- Aldh3b3 (aldehyde dehydrogenase 3 family, member B3): involved in, IEA
- Aldh9a1 (aldehyde dehydrogenase 9 family, member A1): involved in, ISS; ISO
- Fabp1 (fatty acid binding protein 1): acts upstream of or within, ISO

Genes annotated directly: involved in, IEA; IBA (5):
- Aldh3b3l-ps1 (aldehyde dehydrogenase 3 family, member B3-like, pseudogene 1)
- Aldh3b1 (aldehyde dehydrogenase 3 family, member B1)
- Aldh3b2-ps1 (aldehyde dehydrogenase 3 family, member B2, pseudogene 1)
- Aldh3b2l1 (aldehyde dehydrogenase 3 family, member B2 like 1)
- Aldh3b2 (aldehyde dehydrogenase 3 family, member B2)

Further genes annotated to more specific terms (62):
Slc25a10, Tpi1l2, Tpi1, Pdxk, Cacna1h, Cyp1b1, Shpk, Aldoa, Mgat4a, Akr1b10, Akr1b15, Akr1c3, Pdxp, Agxt2, Sdr16c5, Aldh1a3, Esd, Kdm3a, Haghl, Pdxkl1, Pnpo, Rdh11, Aldh8a1, Rpia, Hyi,
ENSRNOG00000069013, Cyp11b2l1, Rpe65, Grhpr, Hagh, Scnn1b, Tkt, Alpl, Agxt, Aldh1a2, Cyp11b1, Bco1, Pnkd, Cyp11b3, Aldh1b1, Aldh2, Park7, Cyp11b2, Adh5, Rpe, Pck1, Abca4, Glo1, Tktl2, Akr1a1,
Rdh10, Taldo1, Akr1c1, Rbp4, Dhrs4, Bco2, Gatd1, Aldh1a7, Rdh13, Aldh1a1, Ednrb, Hoga1
